Organism: Homo sapiens
Source: TargetScan Human 7.2
Method: predicted from conserved seed matches in 3' UTRs; 8mer sites are usually the strongest, then 7mer-m8 and 7mer-A1

Predicted targets whose best site is 7mer-a1 (62):
- PTCHD1 (patched domain containing 1)
- RASAL2 (RAS protein activator like 2)
- EEF1A1 (eukaryotic translation elongation factor 1 alpha 1)
- PAPLN (papilin, proteoglycan like sulfated glycoprotein)
- KCNH1 (potassium voltage-gated channel subfamily H member 1)
- SIM1 (SIM bHLH transcription factor 1)
- SEC63 (SEC63 protein translocation regulator)
- MXI1 (MAX interactor 1, dimerization protein)
- CYP20A1 (cytochrome P450 family 20 subfamily A member 1)
- SPRY3 (sprouty RTK signaling antagonist 3)
- GP5 (glycoprotein V platelet)
- RC3H1 (ring finger and CCCH-type domains 1)
- TMEM170B (transmembrane protein 170B)
- ACSBG1 (acyl-CoA synthetase bubblegum family member 1)
- SRP19 (signal recognition particle 19)
- FAM168B (family with sequence similarity 168 member B)
- ZNF618 (zinc finger protein 618)
- ALG6 (ALG6 alpha-1,3-glucosyltransferase)
- KCNN3 (potassium calcium-activated channel subfamily N member 3)
- MTHFD1 (methylenetetrahydrofolate dehydrogenase, cyclohydrolase and formyltetrahydrofolate synthetase 1)
- SMAD6 (SMAD family member 6)
- HS6ST3 (heparan sulfate 6-O-sulfotransferase 3)
- PTGR3 (prostaglandin reductase 3)
- PFDN4 (prefoldin subunit 4)
- AAK1 (AP2 associated kinase 1)
- SHTN1 (shootin 1)
- ZNF292 (zinc finger protein 292)
- TAF1 (TATA-box binding protein associated factor 1)
- EXPH5 (exophilin 5)
- EXT1 (exostosin glycosyltransferase 1)
- PBX1 (PBX homeobox 1)
- TNS1 (tensin 1)
- PDPK1 (3-phosphoinositide dependent protein kinase 1)
- CDC5L (cell division cycle 5 like)
- BCAT1 (branched chain amino acid transaminase 1)
- RAG1 (recombination activating 1)
- NECTIN4 (nectin cell adhesion molecule 4)
- RAP1A (RAP1A, member of RAS oncogene family)
- AMD1 (adenosylmethionine decarboxylase 1)
- SNX2 (sorting nexin 2)
- CNNM4 (cyclin and CBS domain divalent metal cation transport mediator 4)
- SLBP (stem-loop histone mRNA binding protein)
- KLHL31 (kelch like family member 31)
- CAMK1D (calcium/calmodulin dependent protein kinase ID)
- DNAJC6 (DnaJ heat shock protein family (Hsp40) member C6)
- FAXC (failed axon connections homolog, metaxin like GST domain containing)
- SEPTIN11 (septin 11)
- XIAP (X-linked inhibitor of apoptosis)
- BHLHE41 (basic helix-loop-helix family member e41)
- PHACTR4 (phosphatase and actin regulator 4)
- PRDM12 (PR/SET domain 12)
- LRRTM3 (leucine rich repeat transmembrane neuronal 3)
- MGAT2 (alpha-1,6-mannosyl-glycoprotein 2-beta-N-acetylglucosaminyltransferase)
- KPNA4 (karyopherin subunit alpha 4)
- TRAPPC3L (trafficking protein particle complex subunit 3L)
- SH3PXD2A (SH3 and PX domains 2A)
- MELK (maternal embryonic leucine zipper kinase)
- B4GALT7 (beta-1,4-galactosyltransferase 7)
- RAD9B (RAD9 checkpoint clamp component B)
- MRRF (mitochondrial ribosome recycling factor)
- SEMA3A (semaphorin 3A)
- CREBZF (CREB/ATF bZIP transcription factor)

Predicted targets whose best site is 7mer-m8 (131):
- ADAM7 (ADAM metallopeptidase domain 7)
- AHCYL1 (adenosylhomocysteinase like 1)
- AIFM1 (apoptosis inducing factor mitochondria associated 1)
- APP (amyloid beta precursor protein)
- ATG7 (autophagy related 7)
- ATP13A3 (ATPase 13A3)
- B3GALT1 (beta-1,3-galactosyltransferase 1)
- B3GAT2 (beta-1,3-glucuronyltransferase 2)
- B4GALT5 (beta-1,4-galactosyltransferase 5)
- BCL2 (BCL2 apoptosis regulator)
- BFAR (bifunctional apoptosis regulator)
- BMP2 (bone morphogenetic protein 2)
- BNIP2 (BCL2 interacting protein 2)
- BTRC (beta-transducin repeat containing E3 ubiquitin protein ligase)
- C1orf21 (chromosome 1 open reading frame 21)
- C6orf62 (chromosome 6 open reading frame 62)
- CA12 (carbonic anhydrase 12)
- CACNA1C (calcium voltage-gated channel subunit alpha1 C)
- CALCOCO2 (calcium binding and coiled-coil domain 2)
- CCDC171 (coiled-coil domain containing 171)
- CCDC178 (coiled-coil domain containing 178)
- CD274 (CD274 molecule)
- CD47 (CD47 molecule)
- CDC20B (cell division cycle 20B)
- CDC73 (cell division cycle 73)
- CFTR (CF transmembrane conductance regulator)
- CLMN (calmin)
- CMTR2 (cap methyltransferase 2)
- CNIH1 (cornichon family member 1)
- CORO2A (coronin 2A)
- CPM (carboxypeptidase M)
- CPNE4 (copine 4)
- DGKH (diacylglycerol kinase eta)
- DNAJB4 (DnaJ heat shock protein family (Hsp40) member B4)
- DNAJC3 (DnaJ heat shock protein family (Hsp40) member C3)
- EIF4H (eukaryotic translation initiation factor 4H)
- ELOVL3 (ELOVL fatty acid elongase 3)
- EMC7 (ER membrane protein complex subunit 7)
- ETFBKMT (electron transfer flavoprotein subunit beta lysine methyltransferase)
- ETNK1 (ethanolamine kinase 1)
- FAM114A1 (family with sequence similarity 114 member A1)
- FAM229A (family with sequence similarity 229 member A)
- FOXB1 (forkhead box B1)
- FOXK2 (forkhead box K2)
- FOXO3 (forkhead box O3)
- FTO (FTO alpha-ketoglutarate dependent dioxygenase)
- GK5 (glycerol kinase 5)
- GPR155 (G protein-coupled receptor 155)
- GPR75 (G protein-coupled receptor 75)
- GPX2 (glutathione peroxidase 2)
- GRM5 (glutamate metabotropic receptor 5)
- GXYLT2 (glucoside xylosyltransferase 2)
- HMGCS1 (3-hydroxy-3-methylglutaryl-CoA synthase 1)
- HYCC2 (hyccin PI4KA lipid kinase complex subunit 2)
- INHBB (inhibin subunit beta B)
- JAZF1 (JAZF zinc finger 1)
- KCTD3 (potassium channel tetramerization domain containing 3)
- KLHL14 (kelch like family member 14)
- KMT5B (lysine methyltransferase 5B)
- LACTB2-AS1 (LACTB2 antisense RNA 1)
- LIMD2 (LIM domain containing 2)
- LINC02873 (long independently transcribed non-coding RNA 2873)
- LSM11 (LSM11, U7 small nuclear RNA associated)
- MALSU1 (mitochondrial assembly of ribosomal large subunit 1)
- MAPK6 (mitogen-activated protein kinase 6)
- METAP1 (methionyl aminopeptidase 1)
- MID1IP1 (MID1 interacting protein 1)
- MOSPD1 (motile sperm domain containing 1)
- MYCBP (MYC binding protein)
- MYO9A (myosin IXA)
- NAA35 (N-alpha-acetyltransferase 35, NatC auxiliary subunit)
- NABP1 (nucleic acid binding protein 1)
- NDFIP1 (Nedd4 family interacting protein 1)
- NETO2 (neuropilin and tolloid like 2)
- NFYB (nuclear transcription factor Y subunit beta)
- NSUN3 (NOP2/Sun RNA methyltransferase 3)
- NUAK1 (NUAK family kinase 1)
- NUFIP2 (nuclear FMR1 interacting protein 2)
- NWD2 (NACHT and WD repeat domain containing 2)
- OCIAD1 (OCIA domain containing 1)
- OGT (O-linked N-acetylglucosamine (GlcNAc) transferase)
- PAX6 (paired box 6)
- PCF11 (PCF11 cleavage and polyadenylation factor subunit)
- PDE12 (phosphodiesterase 12)
- PIK3R3 (phosphoinositide-3-kinase regulatory subunit 3)
- PLAG1 (PLAG1 zinc finger)
- PLAGL2 (PLAG1 like zinc finger 2)
- PLEKHM1 (pleckstrin homology and RUN domain containing M1)
- PRKD1 (protein kinase D1)
- PSME1 (proteasome activator subunit 1)
- PTPRJ (protein tyrosine phosphatase receptor type J)
- PTRH2 (peptidyl-tRNA hydrolase 2)
- QSER1 (glutamine and serine rich 1)
- RASA2 (RAS p21 protein activator 2)
- RBBP6 (RB binding protein 6, ubiquitin ligase)
- RNF115 (ring finger protein 115)
- RNF149 (ring finger protein 149)
- S100A14 (S100 calcium binding protein A14)
- SAP30L (SAP30 like)
- SERINC1 (serine incorporator 1)
- SHCBP1 (SHC binding and spindle associated 1)
- SLC35F5 (solute carrier family 35 member F5)
- SLC4A8 (solute carrier family 4 member 8)
- SLC66A3 (solute carrier family 66 member 3)
- SPATA13 (spermatogenesis associated 13)
- STAT1 (signal transducer and activator of transcription 1)
- STRN (striatin)
- STX12 (syntaxin 12)
- STX7 (syntaxin 7)
- SYT12 (synaptotagmin 12)
- TMCC3 (transmembrane and coiled-coil domain family 3)
- TMEM106B (transmembrane protein 106B)
- TRIM8 (tripartite motif containing 8)
- TRPS1 (transcriptional repressor GATA binding 1)
- TTC33 (tetratricopeptide repeat domain 33)
- TYRP1 (tyrosinase related protein 1)
- UBE2D2 (ubiquitin conjugating enzyme E2 D2)
- UBR3 (ubiquitin protein ligase E3 component n-recognin 3)
- UBXN4 (UBX domain protein 4)
- USP8 (ubiquitin specific peptidase 8)
- VAPB (VAMP associated protein B and C)
- VPS37A (VPS37A subunit of ESCRT-I)
- VTCN1 (V-set domain containing T cell activation inhibitor 1)
- WAC (WW domain containing adaptor with coiled-coil)
- WASF2 (WASP family member 2)
- XRN1 (5'-3' exoribonuclease 1)
- YTHDF3 (YTH N6-methyladenosine RNA binding protein F3)
- ZBTB10 (zinc finger and BTB domain containing 10)
- ZBTB20 (zinc finger and BTB domain containing 20)
- ZFC3H1 (zinc finger C3H1-type containing)
- ZNF660 (zinc finger protein 660)

Predicted targets whose best site is 8mer (78):
- ABHD13 (abhydrolase domain containing 13)
- AC015987.2
- AC140061.12
- ACVR1C (activin A receptor type 1C)
- ADGRL2 (adhesion G protein-coupled receptor L2)
- AMER1 (APC membrane recruitment protein 1)
- AP5M1 (adaptor related protein complex 5 subunit mu 1)
- APBB2 (amyloid beta precursor protein binding family B member 2)
- ARHGAP19 (Rho GTPase activating protein 19)
- ARMC10 (armadillo repeat containing 10)
- AZIN1 (antizyme inhibitor 1)
- BAZ2B (bromodomain adjacent to zinc finger domain 2B)
- BEND6 (BEN domain containing 6)
- CAND1 (cullin associated and neddylation dissociated 1)
- CASD1 (CAS1 domain sialic acid O acetyltransferase 1)
- CATSPERT (catsper channel auxiliary subunit tau)
- CCNT1 (cyclin T1)
- COL24A1 (collagen type XXIV alpha 1 chain)
- CSMD3 (CUB and Sushi multiple domains 3)
- CYB5D1 (cytochrome b5 domain containing 1)
- DDX3X (DEAD-box helicase 3 X-linked)
- DENND5B (DENN domain containing 5B)
- EGR3 (early growth response 3)
- ENAH (ENAH actin regulator)
- FUT9 (fucosyltransferase 9)
- FZD4 (frizzled class receptor 4)
- G3BP1 (G3BP stress granule assembly factor 1)
- GABRR2 (gamma-aminobutyric acid type A receptor subunit rho2)
- GJA1 (gap junction protein alpha 1)
- GRPEL2 (GrpE like 2, mitochondrial)
- HAPSTR1 (HUWE1 associated protein modifying stress responses)
- HTR2C (5-hydroxytryptamine receptor 2C)
- IPPK (inositol-pentakisphosphate 2-kinase)
- KLHL29 (kelch like family member 29)
- KRR1 (KRR1 small subunit processome component)
- LMO3 (LIM domain only 3)
- LNPEP (leucyl and cystinyl aminopeptidase)
- LONRF3 (LON peptidase N-terminal domain and ring finger 3)
- MBNL3 (muscleblind like splicing regulator 3)
- MED7 (mediator complex subunit 7)
- NFU1 (NFU1 iron-sulfur cluster scaffold)
- NFYA (nuclear transcription factor Y subunit alpha)
- NLGN1 (neuroligin 1)
- NOTUM (notum, palmitoleoyl-protein carboxylesterase)
- NOVA1 (NOVA alternative splicing regulator 1)
- OCIAD2 (OCIA domain containing 2)
- PAFAH2 (platelet activating factor acetylhydrolase 2)
- PARD6B (par-6 family cell polarity regulator beta)
- PDIA5 (protein disulfide isomerase family A member 5)
- PMM2 (phosphomannomutase 2)
- PRXL2A (peroxiredoxin like 2A)
- R3HDM1 (R3H domain containing 1)
- RAB22A (RAB22A, member RAS oncogene family)
- RCOR1 (REST corepressor 1)
- ROS1 (ROS proto-oncogene 1, receptor tyrosine kinase)
- RPL36A-HNRNPH2 (RPL36A-HNRNPH2 readthrough)
- RPS6KA3 (ribosomal protein S6 kinase A3)
- SAE1 (SUMO1 activating enzyme subunit 1)
- SEPSECS (Sep (O-phosphoserine) tRNA:Sec (selenocysteine) tRNA synthase)
- SH3D19 (SH3 domain containing 19)
- SLC23A2 (solute carrier family 23 member 2)
- SLF1 (SMC5/6 complex localization factor 1)
- SP1 (Sp1 transcription factor)
- SP3 (Sp3 transcription factor)
- SRSF10 (serine and arginine rich splicing factor 10)
- SRSF12 (serine and arginine rich splicing factor 12)
- TAF1D (TATA-box binding protein associated factor, RNA polymerase I subunit D)
- TERF1 (telomeric repeat binding factor 1)
- TES (testin LIM domain protein)
- TMEM33 (transmembrane protein 33)
- TMTC3 (transmembrane O-mannosyltransferase targeting cadherins 3)
- TNPO1 (transportin 1)
- WIPF1 (WAS/WASL interacting protein family member 1)
- XPR1 (xenotropic and polytropic retrovirus receptor 1)
- YIPF6 (Yip1 domain family member 6)
- ZNF10 (zinc finger protein 10)
- ZNF281 (zinc finger protein 281)
- ZNF790 (zinc finger protein 790)

microRNA family: miR-382-3p
